ZNF414 (zinc finger protein 414)
Homo sapiens, ChEA3 tissue library, skin

Content: genes co-expressed with the factor in samples of this tissue

Co-expressed genes (300):
CELF5, SLC25A48, FAM110D, RP11-451G4.2, ZNF66, CD3G, DAW1, AC091493.1, GPR35, ZNF688, SIAE, RP11-628J14.1, RHD, PPIL6, ADRB1, GCM1, MIR9-1HG, CELF4, GBP1P1, CDKL1, MYO3B, NIFKP4, SYT12, RPS3AP46, ABC7-42418200C9.1,
MMACHC, SUZ12P1, TBR1, AFMID, DPP6, SYCP3, CTD-2062F14.2, AC008686.1, CSF2RA, TRIM72, EMX2, LRRC37A, C16orf54, ALG14, UBTFL11, LMO3, USF1, SERAC1, ANKS4B, RPS2P45, MTHFD2P1, GRIA4, HMGN1P14, DLX6, HTATSF1P1,
CFAP157, RP4-569D19.5, LRRC4C, SCUBE1, EFR3B, GDPGP1, ARHGAP44, AC004386.4, PCDHB1, FOXB1, RP5-928E24.4, TMC5, CNKSR2, PGBD4, SULT1A1, HES7, OPRK1, LLNLF-187D8.1, PCNX2, RP11-154D6.2, PIGX, ZNF333, PCSK6, SFI1, CRB1,
KLLN, PCDHGB6, LYPD4, C9orf78, RSRC1, PPIAL4G, MS4A2, SHOX, PTGIR, GPLD1, IL1RAPL1, CACNA1A, SLC26A4, RPGRIP1, RHOXF2B, ZNF578, CTC1, PPM1N, PCDH17, LILRA5, MS4A10, ATP8A2, STK31, RP11-93O17.2, KCNJ3,
CAMK2B, SIX3, NOVA1, AC083899.1, RP11-820K3.2, RND1, CNR2, GPR85, ZSWIM1, BCDIN3D, TRIM41, RP11-350G24.2, ELAVL3, CACNA1D, CCNDBP1, MON1B, AC002429.5, ZNF320, ADAMTS18, MARVELD2, HNF1B, RP11-354K4.1, DOK2, RP5-994D16.11, ANKRD13D,
UBTFL9, NEUROD1, DNAJB5P1, C19orf48P, U2AF1L4, KXD1, PDGFA, HIF3A, MIA2, KCNMB1, FGF8, AMER3, PDE11A, RP11-373F14.1, RP4-655C5.7, IGHVIII-26-1, AL049872.1, RP11-413N13.1, ELOCP12, ELOCP6, AC010518.3, RP11-468N14.8, AL135842.1, RP11-586K12.5, AC010518.2,
CTD-2057D4.2, IGHVIII-67-3, REXO1L9P, NMTRS-TGA3-1, RP11-1437A8.2, IGLVI-42, CTD-3216D2.4, RP11-395E19.5, AC005042.1, AC006499.9, AC008622.1, AC009121.1, AC011380.1, AC012363.1, AC016734.1, AC018902.1, AC022210.1, AC026449.1, AC055866.1, AC063956.1, AC063956.2, AC069499.1, AC073130.2, AC104581.1, AC105009.1,
AL138751.1, AL158839.1, AL162426.1, AL356135.1, AP001888.1, CH17-184J24.2, CH17-184J24.3, CH17-184J24.4, CH17-220P3.1, CH17-220P3.2, CH17-220P3.3, CR759815.1, CR847794.1, CT476828.15, CT476828.7, CT476828.8, GU182339.6, GU182343.5, GU182351.11, GU182354.3, GU182354.5, GU182358.3, IGHD1-1, IGHD1-14, IGHD1-20,
IGHD1-26, IGHD1-7, IGHD1OR15-1A, IGHD1OR15-1B, IGHD2-21, IGHD4-11, IGHD4-17, IGHD4-23, IGHD4-4, IGHD4OR15-4A, IGHD4OR15-4B, IGHD5-12, IGHD5-18, IGHD5-24, IGHD5-5, IGHD5OR15-5A, IGHD5OR15-5B, IGHD6-13, IGHD6-19, IGHD6-25, IGHD6-6, IGHD7-27, IGHV1OR16-2, IGHVIII-22-2, REXO1L10P,
RP1-66C13.2, RP11-145M9.2, RP11-147B8.3, RP11-157B13.10, RP11-23E10.5, RP11-324E6.8, RP11-32B5.4, RP11-483E23.12, RP11-536P16.11, RP6-166C19.17, RP6-166C19.18, RP6-166C19.20, RP6-166C19.23, SPDYE13, TRBD1, TRDD1, TRDD2, TRDD3, USP9YP24, VN1R105P, WI2-1043J20.1, XXBAC-BCX105G6.11, DNAJC19P2, IGHVII-67-1, RP11-76H14.5,
RP11-529J17.5, ELOCP10, ELOCP34, USP9YP16, TRIM60P10Y, NUP210P2, IGHD3OR15-3A, IGHD3OR15-3B, RP11-726G23.8, RAB9AP5, USP9YP33, AC008641.1, IGLV3-31, GU182352.6, AC006445.1, RP11-598G2.1, GU182338.2, RP11-677O4.5, UBDP1, RP11-5K16.3, RP1-81D8.6, TSPY16P, LL22NC03-102D1.16, SLC25A1P2, IGHVIII-67-2,
RP11-27G13.5, RP11-373F14.2, XXBAC-B33L19.10, GU182353.5, RP11-147B8.2, IGLVVII-41-1, RP11-536C10.22, GNG5P1, TSPY14P, TSPY23P, WI2-2221J1.1, KRT18P53, RP11-144A16.5, IGHVIII-25-1, RP11-507A3.1, AC007967.2, IGHVIII-5-1, GU182343.7, AC017019.1, AC137675.1, IGHD2OR15-2A, IGHD2OR15-2B, RP11-317O24.3, CH17-223I5.10, RP1-37N7.7
